Gene set: Coenzyme Q10 deficiency
Species: Homo sapiens
Database: Enrichr library Rare Diseases AutoRIF Gene Lists
Set type: genes associated with a disease
Resource: https://amp.pharm.mssm.edu/geneshot/

Genes (55):
- C5 (complement C5)
- PDSS1 (decaprenyl diphosphate synthase subunit 1)
- TK2 (thymidine kinase 2)
- SUCLA2 (succinate-CoA ligase ADP-forming subunit beta)
- COQ9 (coenzyme Q9)
- COQ7 (coenzyme Q7, hydroxylase)
- ETFDH (electron transfer flavoprotein dehydrogenase)
- FH (fumarate hydratase)
- COQ4 (coenzyme Q4)
- NPHS1 (NPHS1 adhesion molecule, nephrin)
- NAGA (alpha-N-acetylgalactosaminidase)
- PRKN (parkin RBR E3 ubiquitin protein ligase)
- COQ2 (coenzyme Q2, polyprenyltransferase)
- SOX2 (SRY-box transcription factor 2)
- WT1 (WT1 transcription factor)
- SLC2A1 (solute carrier family 2 member 1)
- CD36 (CD36 molecule (CD36 blood group))
- NDUFV1 (NADH:ubiquinone oxidoreductase core subunit V1)
- POLG (DNA polymerase gamma, catalytic subunit)
- CYC1 (cytochrome c1)
- ACR (acrosin)
- COX20 (cytochrome c oxidase assembly factor COX20)
- GK (glycerol kinase)
- NPHS2 (NPHS2 stomatin family member, podocin)
- BAD (BCL2 associated agonist of cell death)
- COQ6 (coenzyme Q6, monooxygenase)
- ATM (ATM serine/threonine kinase)
- BRAF (B-Raf proto-oncogene, serine/threonine kinase)
- COLEC12 (collectin subfamily member 12)
- PIEZO1 (piezo type mechanosensitive ion channel component 1 (Er blood group))
- SLC9A1 (solute carrier family 9 member A1)
- MT-ATP6 (mitochondrially encoded ATP synthase 6)
- OPA1 (OPA1 mitochondrial dynamin like GTPase)
- ACE (angiotensin I converting enzyme)
- KLF4 (KLF transcription factor 4)
- SAG (S-antigen visual arrestin)
- NRXN1 (neurexin 1)
- CIC (capicua transcriptional repressor)
- NANOG (Nanog homeobox)
- KRAS (KRas proto-oncogene, GTPase)
- GAL (galanin and GMAP prepropeptide)
- PSAP (prosaposin)
- ATG5 (autophagy related 5)
- MADD (MAP kinase activating death domain)
- PDSS2 (decaprenyl diphosphate synthase subunit 2)
- COQ5 (coenzyme Q5, methyltransferase)
- COQ8A (coenzyme Q8A)
- MYC (MYC proto-oncogene, bHLH transcription factor)
- C6 (complement C6)
- MPV17 (mitochondrial inner membrane protein MPV17)
- HRAS (HRas proto-oncogene, GTPase)
- DBP (D-box binding PAR bZIP transcription factor)
- COQ8B (coenzyme Q8B)
- PTPN11 (protein tyrosine phosphatase non-receptor type 11)
- ANO10 (anoctamin 10)
